Transcription factor: CXXC1 (CXXC finger protein 1)
Species: Homo sapiens
Database: ChEA3 tissue library, heart
Content: genes co-expressed with the factor in samples of this tissue

Co-expressed genes (300):
CCAR2, DPH7, GPS1, AAMP, BAP1, RFXANK, POLL, POLDIP3, XAB2, INPP5E, CLASRP, SGSM3, ATG4B, TOP3B, NELFB, PRPF6, DCAF15, GIGYF1, LRCH4, TCEA2, COASY, FARSA, MLST8, MED24, KATNB1,
PNKP, YJU2, STARD3, TRABD, TRMT2A, EIF3G, RABL6, SMPD4, PUF60, TELO2, UCK1, PPP2R5D, CDK5RAP3, TAB1, PPP1CA, DUS1L, DHPS, TBC1D13, ARHGEF1, PTDSS2, RAB11FIP3, PQBP1, GPX4, RBM42, MAP2K2,
OTUB1, NELFCD, RAB40C, CTBP1, FKBP8, INTS11, CCDC22, COG4, RHOT2, DMAP1, QARS, CHST10, PTOV1, TAF1C, ATAD3A, TBL3, STRN4, ERAL1, SART1, RHBDD3, RNF31, TAF6, LRWD1, DHX34, ZFPL1,
ZNF692, SMYD5, THOP1, NOC2L, TECR, SPOUT1, DDX51, HDAC10, ZBTB48, ARF5, PSMC3, LYPLA2, PSMC4, CHERP, HEXD, UROD, MPND, NOC4L, UBTF, INO80E, CD2BP2, PRPF19, XRCC3, BABAM1, ACD,
AUP1, SHKBP1, CHMP1A, PPP4C, ADCK5, INPPL1, SCAF1, CNOT3, NDOR1, MBD1, ARMC6, PIH1D1, TAF6L, COPE, SNAPC4, NPEPL1, CCDC124, ERI3, AGAP3, RECQL5, GRIPAP1, ZNF777, RNPS1, TMEM94, SGTA,
CCS, PAF1, CENPT, WRAP73, PRMT1, CNTROB, PABPN1, POLD2, PSMD3, CUEDC2, STRA13, MVB12A, FTSJ3, TMEM222, ALDH16A1, DHX30, BAK1, TEAD2, NT5C, CNPY3, EGLN2, MUS81, GET4, PPOX, RGL2,
ELAC2, REXO1, SCRIB, CDK9, LSM14B, DUS3L, ZFAND2B, STK11IP, ZC3H3, SARS2, HDGF, SMARCB1, LRRC14, PCIF1, DRG2, APEH, FAM193B, TBC1D10B, MED22, KLHDC4, GNB2, PRKD2, SHARPIN, UBL7, PGAP3,
ANAPC2, COPS6, NHP2, NME4, USP20, HSPBP1, DDAH2, WDR6, MRPL28, LRRC75B, DPM2, PPIL2, GTF2H4, MTG1, PPP1R26, PSMC5, FAM50A, SUPT5H, TJAP1, RPL35, GDI1, SF3A2, EIF3I, SSU72, PMPCA,
ASPSCR1, TTC31, PGGHG, GIT1, C1QBP, ZNF212, VPS16, RUSF1, NCAPH2, KAT2A, MMS19, SEMA4C, ZFTRAF1, THOC6, ERF, YJU2B, ZNF444, RUVBL2, GTPBP3, WDR18, PPP2R1A, PKDCC, RPUSD1, PIGQ, NRBP1,
PEX10, MED25, RNF167, SNRPD2, TSNARE1, ARVCF, FBXL6, AGPAT1, NAT9, MRPL43, RTKN, RPL29, DHX16, B4GALT3, CCDC97, VARS2, WDR5, SH3GLB2, MKS1, PRKRIP1, PAGR1, NOSIP, GAK, AGER, GRB2,
PES1, NUP62, INTS15, DTX3, URM1, SELENOO, XRCC6, ANO8, C1orf159, SIN3B, SLC25A22, VPS28, TRAF2, PPP5C, BRAT1, ACAP3, POLRMT, SAT2, ELP6, EIF5A, DAZAP1, BAG6, SH2B1, TMED1, SURF2,
CPSF1, PPP6R2, HSD17B10, SLC26A6, CLK2, FBF1, ZNF580, TBCB, PYGO2, ERCC3, CPSF4, TRPC4AP, TRAP1, AKAP17A, CDIP1, TUFM, MIIP, VPS25, CHKB, PTPN23, RAVER1, PCED1A, PLXNB1, ZNF517, BANF1
